# HOXC5 (homeobox C5)

Organism: Homo sapiens
Source: ChEA3, Enrichr query co-occurrence library
Content: the 300 genes that most often appear with the factor in gene lists submitted for enrichment analysis

Co-occurring genes (298):
HOXC6, HOXC4, HOXC8, HOXC9, HOXC10, HOXB6, HOXA5, HOXA7, TINAGL1, HOXA3, HOXB3, HOXB5, HOXA10, HOXD8, HOXB7, OSER1, HOXB4, HOXB8, HOXB9, HOXD10, PITX2, HOXA4, HOXA2, HOXB2, HOXA9,
FOXC1, NR2F1, NR2F2, WNT5A, HOXD9, AURKB, TBX2, FOXC2, MECOM, IGFBP5, PDGFRA, TBX3, LOXL2, PTP4A3, EBF2, GATA3, PITX1, CYP1B1, NFIA, BHLHE40, DLEC1, PXDN, TWIST1, HOXD4, HOXD3,
HOXD11, CREB3L1, IRX3, COL1A1, ALX4, SORCS2, HIC1, CPA4, EFNA2, DDR2, TBX15, FOXD1, MSX1, EGR1, MRTFA, BMP4, MEIS1, OSR2, PLPPR3, ALDH1A2, HHAT, CCN1, SERPINB8, HOXA6, TBX18,
KIF26B, PCDHGA5, SLC6A2, ZIC1, HOOK2, FZD2, HOXC11, NCOA3, HOXA11, SIM2, IGF2, HMGA2, PRSS23, TBX4, CCND1, CTDSP2, LRIG1, HAND2, SIX1, TGFBI, CACNA1A, CXCL10, FOS, MAFB, EBF3,
LMX1B, MEIS2, PAX9, GATA6, WT1, THBS1, MLF2, EN1, HOXA1, PCDHB16, GATA4, ID3, SHOX2, HOOK1, COL12A1, FOXF1, FANCA, KAZALD1, CXCL12, FST, HOXC13, CYP26A1, PAX6, IGFBP3, PGF,
GATD3, ZEB2, DLX1, SFRP2, COL5A1, SOX9, FLRT2, PAX2, GLI2, PRRX1, TGFBR3, ADAM12, IRX5, MN1, EBF1, STC2, TFAP2A, GBX2, LHX1, IGFBP4, TWIST2, FGFR2, FGFR1, EGR2, C1QTNF1,
LFNG, NFIX, NRN1, PAX3, COL3A1, LPAR1, PCDH7, ZBTB16, CELSR1, SFRP1, DPYSL2, COL18A1, GAS1, MAF, EYA4, MRC2, CCN4, SLIT1, NPRL3, KLF4, HTRA1, MSX2, DLX2, LHX2, PLAGL1,
MYL9, ZFHX4, DHRS3, DCN, TGFB2, TCF21, RARB, RGMA, TAGLN, EMX2, NGFR, SEMA3C, EGR3, ACKR3, CADPS2, VSIG2, ATF3, FZD9, COL1A2, HOXB13, ST3GAL1, ONECUT2, FOXQ1, COL2A1, PRDM16,
CDKN2A, THSD4, BCL11B, LTBP1, NFATC1, NR5A2, TSPAN18, PKNOX2, CCN2, NELL2, WNT11, CDH11, THBS2, POLR2D, RHOB, ADAMTS1, MMP9, NFIB, SOX6, AKAP12, LHX9, GATA2, TGFB3, KRT8, PDGFRB,
FLT1, ATOH8, FOXA1, RUNX1, ZFHX3, LGALS12, EPHB3, CDX2, FOXL1, EGFR, KRT19, SATB2, JUN, SMAD6, EDN1, VDR, SYNPO, AHNAK, SOX2, PHLDA1, TNS3, SERPINE1, GADD45B, NPPC, ACTA1,
NOG, DKK1, TNC, CYP26B1, DDIT4, HEY1, LEF1, TIMP3, DLX3, FOXF2, LOX, ACTA2, EPHA4, PRNP, SGK1, SEMA3A, TBX1, EFNA5, FBN1, NPNT, ANO1, PKN1, KCNMA1, IGFBP2, SLIT2,
PDZRN3, SMOC2, CD248, HLX, NR4A2, THBD, SNAI1, HOXA13, ETS1, UNC5B, SOX11, SOAT2, CEBPD, TGM2, PCDH18, PARM1, CNN1, CAV1, TPM1, NTRK2, GDF15, DDAH1, TBX5
